# PMC11088914__F3

Organism: Homo sapiens
Source: Harmonizome dataset PFOCR Pathway Figure Associations 2024
Set type: pathway
Association: protein-pathway associations extracted from figures in published literature
Measurement: association by literature curation

The interaction of the lipid pathway with other signaling pathways for the regulation of pluripotency (Pathway Figure Optical Character Recognition, )

Genes (18):
SMAD5 MYC APC GRB2 PKD1 TCF3 CTNNB1 SOX2 NANOG SMAD4 BMP4 FGF2 TBX3 SMAD1 IGF2 NODAL FRS2 SMAD2

Study: PMC11088914
Link: https://pfocr.wikipathways.org/figures/PMC11088914__F3.html
